Organism: Mus musculus
Source: miEAA, miRWalk GO mature

microRNAs (17):
mmu-miR-124-3p, mmu-miR-15a-5p, mmu-miR-16-5p, mmu-miR-17-5p, mmu-miR-181a-1-3p, mmu-miR-181a-5p, mmu-miR-195a-5p, mmu-miR-210-3p, mmu-miR-24-3p, mmu-miR-30e-5p, mmu-miR-340-5p, mmu-miR-34a-5p, mmu-miR-34c-5p, mmu-miR-449a-5p, mmu-miR-497a-5p, mmu-miR-503-5p, mmu-miR-9-5p

microRNA set: GO0032469 endoplasmic reticulum calcium ion homeostasis
